Sparse scalp hair
Homo sapiens, Human Phenotype Ontology gene annotations

Decreased number of hairs per unit area of skin of the scalp.

Identifier: HP:0002209
Synonyms: Decreased number of scalp follicles; Hypotrichosis on scalp; Reduced amount of scalp hair; Reduced/lack of hair on scalp; Reduction in the number of scalp follicles; Scalp hypotrichosis
Parent terms: is a Sparse hair; is a Abnormality of the scalp hair
Child terms with annotated genes: Sparse anterior scalp hair (2)

Genes with this phenotype in their diseases (156):
- AARS1: Trichothiodystrophy (ORPHA:33364, occasional)
- ACD: Hoyeraal-Hreidarsson syndrome (ORPHA:3322, frequent)
- ADAM17: hypotrichosis 16 (OMIM:621490)
- ADNP: Helsmoortel-Van der Aa syndrome (ORPHA:404448, very rare)
- AHSG (alpha 2-HS glycoprotein): Alopecia-intellectual disability syndrome (ORPHA:2850, very frequent)
- ANTXR1: GAPO syndrome (OMIM:230740, 4/4)
- APCDD1 (APC down-regulated 1): Hypotrichosis simplex (ORPHA:55654, very frequent)
- ARID1A: Coffin-Siris syndrome (ORPHA:1465, frequent); intellectual disability, autosomal dominant 14 (OMIM:614607, 3/3)
- ARID1B: Coffin-Siris syndrome 1 (OMIM:135900, 1/9); Coffin-Siris syndrome (ORPHA:1465, frequent)
- ARID2 (AT-rich interaction domain 2): Coffin-Siris syndrome (ORPHA:1465, frequent); Coffin-Siris syndrome 6 (OMIM:617808, 1/3)
- ATR: Seckel syndrome (ORPHA:808, frequent)
- ATRIP: Seckel syndrome (ORPHA:808, frequent)
- ATRX: Cushing disease (ORPHA:96253, occasional)
- AXIN2: oligodontia-cancer predisposition syndrome (OMIM:608615, 3/5)
- B3GALT6: spondyloepimetaphyseal dysplasia with joint laxity, type 1, with or without fractures (OMIM:271640, 10/15); Ehlers-Danlos syndrome, spondylodysplastic type, 2 (OMIM:615349, 3/4)
- B4GALT7: B4GALT7-related spondylodysplastic Ehlers-Danlos syndrome (ORPHA:75496, frequent); Ehlers-Danlos syndrome, spondylodysplastic type, 1 (OMIM:130070)
- BANF1: Nestor-Guillermo progeria syndrome (OMIM:614008, 1/2)
- BICRA: Coffin-Siris syndrome 12 (OMIM:619325, 2/12)
- BORCS8: neurodegeneration, infantile-onset, with optic atrophy and brain abnormalities (OMIM:620987, 1/5)
- BRAF: Cushing disease (ORPHA:96253, occasional); Syringocystadenoma papilliferum (ORPHA:840, very frequent)
- C3orf52: hypotrichosis 15 (OMIM:620177, 4/4)
- CACNA1C: neurodevelopmental disorder with hypotonia, language delay, and skeletal defects with or without seizures (OMIM:620029, 2/2)
- CARS1: Trichothiodystrophy (ORPHA:33364, occasional)
- CAV1: partial lipodystrophy, congenital cataracts, and neurodegeneration syndrome (OMIM:606721, 1/2)
- CBS (cystathionine beta-synthase): Homocystinuria due to cystathionine beta-synthase deficiency (ORPHA:394, frequent)
- CDC42BPB: Chilton-Okur-Chung neurodevelopmental syndrome (OMIM:619841, 1/14)
- CDH23: Cushing disease (ORPHA:96253, occasional)
- CDH3: congenital hypotrichosis with juvenile macular dystrophy (OMIM:601553, 1/1); Hypotrichosis with juvenile macular degeneration (ORPHA:1573, very frequent); EEM syndrome (OMIM:225280); 1 more
- CDSN: hypotrichosis 2 (OMIM:146520, 34/34); Hypotrichosis simplex of the scalp (ORPHA:90368, frequent)
- CENPE: Seckel syndrome (ORPHA:808, frequent)
- CEP152: Seckel syndrome (ORPHA:808, frequent)
- CEP295: Seckel syndrome (ORPHA:808, frequent)
- CEP63: Seckel syndrome (ORPHA:808, frequent)
- CLDN1: Neonatal ichthyosis-sclerosing cholangitis syndrome (ORPHA:59303, very frequent)
- CPAP: Seckel syndrome (ORPHA:808, frequent)
- CRIPT: Rothmund-Thomson syndrome type 3 (OMIM:615789, 2/2)
- CST6: ectodermal dysplasia 15, hypohidrotic/hair type (OMIM:618535, 2/2)
- DBR1: Trichothiodystrophy (ORPHA:33364, occasional)
- DCLRE1B: dyskeratosis congenita, autosomal recessive 8 (OMIM:620133, 1/3)
- DKC1: Hoyeraal-Hreidarsson syndrome (ORPHA:3322, frequent)
- DNA2: Rothmund-Thomson syndrome type 4 (OMIM:620819, 7/7); Seckel syndrome (ORPHA:808, frequent)
- DONSON: Meier-Gorlin syndrome 10 (OMIM:621528, 2/2)
- DPF2: Coffin-Siris syndrome (ORPHA:1465, frequent); Coffin-Siris syndrome 7 (OMIM:618027, 6/7)
- DPH1: developmental delay with short stature, dysmorphic facial features, and sparse hair 1 (OMIM:616901, 8/8); Craniofacial dysplasia-short stature-ectodermal anomalies-intellectual disability syndrome (ORPHA:459061, very frequent)
- DPH2: developmental delay with short stature, dysmorphic facial features, and sparse hair 2 (OMIM:620062, 3/3); Craniofacial dysplasia-short stature-ectodermal anomalies-intellectual disability syndrome (ORPHA:459061, very frequent)
- DSC3: hereditary hypotrichosis with recurrent skin vesicles (OMIM:613102, 5/5)
- DSG4: Hypotrichosis simplex (ORPHA:55654, very frequent)
- EDARADD: ectodermal dysplasia 11B, hypohidrotic/hair/tooth type, autosomal recessive (OMIM:614941, 2/2)
- EIF5A: Faundes-Banka syndrome (OMIM:619376, 1/7)
- EPS8L3: Marie Unna hereditary hypotrichosis (ORPHA:444, very frequent)
- ERCC2: Trichothiodystrophy (ORPHA:33364, occasional)
- ERCC3 (ERCC excision repair 3, TFIIH core complex helicase subunit): Trichothiodystrophy (ORPHA:33364, occasional)
- EXT1: Trichorhinophalangeal syndrome type 2 (ORPHA:502, very frequent)
- FAS: Vogt-Koyanagi-Harada disease (ORPHA:3437, very frequent)
- FIG4: Yunis-Varon syndrome (ORPHA:3472, frequent); Yunis-Varon syndrome (OMIM:216340, 26/27)
- GJA1 (gap junction protein alpha 1): Autosomal dominant palmoplantar keratoderma and congenital alopecia (ORPHA:1010, very frequent)
- GJB2 (gap junction protein beta 2): ichthyosis, hystrix-like, with hearing loss (OMIM:602540, 1/1)
- GJB6: Hidrotic ectodermal dysplasia (ORPHA:189, occasional)
- GNB2: neurodevelopmental disorder with hypotonia and dysmorphic facies (OMIM:619503, 1/1)
- GTF2E2: Trichothiodystrophy (ORPHA:33364, occasional)
- GTF2H5: Trichothiodystrophy (ORPHA:33364, occasional)
- GTPBP2: Jaberi-Elahi syndrome (OMIM:617988, 2/2)
- HDAC4: 2q37 microdeletion syndrome (ORPHA:1001, frequent)
- HLA-DRA: Graham Little-Piccardi-Lassueur syndrome (ORPHA:505, very frequent)
- HLA-DRB1: Vogt-Koyanagi-Harada disease (ORPHA:3437, very frequent)
- HR: Marie Unna hereditary hypotrichosis (ORPHA:444, very frequent)
- HRURF: hypotrichosis 4 (OMIM:146550, 1/4)
- IFT140: short-rib thoracic dysplasia 9 with or without polydactyly (OMIM:266920, 1/1)
- IGF1R (insulin like growth factor 1 receptor): growth delay due to insulin-like growth factor I resistance (OMIM:270450)
- IKBKG (inhibitor of nuclear factor kappa B kinase regulatory subunit gamma): ectodermal dysplasia and immunodeficiency 1 (OMIM:300291, 2/3)
- IPO8: VISS syndrome (OMIM:619472, 1/9)
- ITGA3: epidermolysis bullosa, junctional 7, with interstitial lung disease and nephrotic syndrome (OMIM:614748, 3/3)
- ITGB6: Alopecia-intellectual disability syndrome (ORPHA:2850, very frequent)
- ITPR3: immunodeficiency 133 (OMIM:621254, 1/1)
- JUP: Naxos disease (ORPHA:34217, frequent)
- KANK2: wooly hair-palmoplantar keratoderma syndrome (OMIM:616099, 7/7)
- KAT6B (lysine acetyltransferase 6B): genitopatellar syndrome (OMIM:606170); Genitopatellar syndrome (ORPHA:85201, frequent)
- KDM1A: Palatal anomalies-widely spaced teeth-facial dysmorphism-developmental delay syndrome (ORPHA:477993, occasional)
- KIFBP: Goldberg-Shprintzen megacolon syndrome (ORPHA:66629, occasional)
- KRT17: pachyonychia congenita 2 (OMIM:167210)
- KRT25: wooly hair, autosomal recessive 3 (OMIM:616760)
- KRT6B: pachyonychia congenita 2 (OMIM:167210)
- KRT74: hypotrichosis 3 (OMIM:613981, 14/14); Hypotrichosis simplex of the scalp (ORPHA:90368, frequent); ectodermal dysplasia 7, hair/nail type (OMIM:614929, 4/4)
- LEF1: Ectodermal dysplasia 17 with or without limb malformations (OMIM:621224, 1/3)
- LIPH: hypotrichosis 7 (OMIM:604379, 3/3); Hypotrichosis simplex (ORPHA:55654, very frequent)
- LMNA (lamin A/C): mandibuloacral dysplasia with type A lipodystrophy (OMIM:248370)
- LPAR6: Hypotrichosis simplex (ORPHA:55654, very frequent); hypotrichosis 8 (OMIM:278150, 14/14)
- LSS: Alopecia-intellectual disability syndrome (ORPHA:2850, very frequent); Hypotrichosis simplex (ORPHA:55654, very frequent)
- LTV1: inflammatory poikiloderma with hair abnormalities and acral keratoses (OMIM:620199, 2/4)
- MAF: Aymé-Gripp syndrome (ORPHA:1272, frequent); Ayme-Gripp syndrome (OMIM:601088, occasional)
- MBTPS2: IFAP syndrome 1, with or without BRESHECK syndrome (OMIM:308205, 2/15)
- MED25: Basel-Vanagaite-Smirin-Yosef syndrome (ORPHA:464738, frequent)
- MPLKIP: Trichothiodystrophy (ORPHA:33364, occasional)
- NAXD: NAD(P)HX dehydratase deficiency (ORPHA:555402, very rare)
- NECTIN4: ectodermal dysplasia-syndactyly syndrome 1 (OMIM:613573)
- NFKBIA: ectodermal dysplasia and immunodeficiency 2 (OMIM:612132, 1/1)
- NHP2 (NHP2 ribonucleoprotein): dyskeratosis congenita, autosomal recessive 1 (OMIM:224230)
- NIN: Seckel syndrome (ORPHA:808, frequent)
- NOP10: dyskeratosis congenita, autosomal recessive 1 (OMIM:224230)
- NR3C1: Cushing disease (ORPHA:96253, occasional)
- NSMCE2: Seckel syndrome (ORPHA:808, frequent)
- NTRK1: hereditary sensory and autonomic neuropathy type 4 (OMIM:256800)
- NUP85: Seckel syndrome (ORPHA:808, frequent)
- OCRL: Oculocerebrorenal syndrome of Lowe (ORPHA:534, frequent)
- ODC1 (ornithine decarboxylase 1): Global developmental delay-alopecia-macrocephaly-facial dysmorphism-structural brain anomalies syndrome (ORPHA:544488, occasional); neurodevelopmental disorder with alopecia and brain abnormalities (OMIM:619075, 1/4)
- PARN: Hoyeraal-Hreidarsson syndrome (ORPHA:3322, frequent)
- PCGF2 (polycomb group ring finger 2): turnpenny-fry syndrome (OMIM:618371, 3/13)
- PCNT: microcephalic osteodysplastic primordial dwarfism type II (OMIM:210720); Seckel syndrome (ORPHA:808, frequent)
- PLK4: Seckel syndrome (ORPHA:808, frequent)
- POLR3A: Wiedemann-Rautenstrauch syndrome (OMIM:264090, 7/7); Wiedemann-Rautenstrauch syndrome (ORPHA:3455, very frequent)
- PPP1CB: Noonan syndrome-like disorder with loose anagen hair (ORPHA:2701, very frequent)
- PPP1R13L: arrhythmogenic cardiomyopathy with variable ectodermal abnormalities (OMIM:620519, 6/12)
- PRKD1: congenital heart defects and ectodermal dysplasia (OMIM:617364, 2/3)
- PTPN22: Vogt-Koyanagi-Harada disease (ORPHA:3437, very frequent)
- RAD21: Trichorhinophalangeal syndrome type 2 (ORPHA:502, very frequent)
- RBBP8: Seckel syndrome (ORPHA:808, frequent)
- RECQL4: Rothmund-Thomson syndrome type 2 (OMIM:268400, 3/3)
- RIN2: RIN2 syndrome (ORPHA:217335, very frequent)
- RIPK4: Bartsocas-Papas syndrome 1 (OMIM:263650, 1/1)
- RMP64: anauxetic dysplasia 3 (OMIM:618853, 3/3)
- RNF113A: Trichothiodystrophy (ORPHA:33364, occasional)
- RNU12: craniosynostosis-anal anomalies-porokeratosis syndrome (OMIM:603116)
- RNU4ATAC: microcephalic osteodysplastic primordial dwarfism type I (OMIM:210710)
- RPL21: hypotrichosis 12 (OMIM:615885, 13/13); Hypotrichosis simplex (ORPHA:55654, very frequent)
- RTEL1: Hoyeraal-Hreidarsson syndrome (ORPHA:3322, frequent)
- SHOC2: Noonan syndrome-like disorder with loose anagen hair 1 (OMIM:607721, 25/25); Noonan syndrome-like disorder with loose anagen hair (ORPHA:2701, very frequent)
- SLC25A24: Fontaine progeroid syndrome (OMIM:612289)
- SMARCA2: blepharophimosis-impaired intellectual development syndrome (OMIM:619293, 4/14); intellectual disability-sparse hair-brachydactyly syndrome (OMIM:601358, 36/39)
- SMARCA4: Coffin-Siris syndrome (ORPHA:1465, frequent); intellectual disability, autosomal dominant 16 (OMIM:614609, 5/12)
- SMARCB1 (SWI/SNF related BAF chromatin remodeling complex subunit B1): Coffin-Siris syndrome (ORPHA:1465, frequent); intellectual disability, autosomal dominant 15 (OMIM:614608, 4/4)
- SMARCC2: Coffin-Siris syndrome 8 (OMIM:618362, 4/15); Coffin-Siris syndrome (ORPHA:1465, frequent)
- SMARCD1: Coffin-Siris syndrome (ORPHA:1465, frequent)
- SMARCE1: Coffin-Siris syndrome (ORPHA:1465, frequent); Coffin-Siris syndrome 5 (OMIM:616938)
- SNRPE (small nuclear ribonucleoprotein polypeptide E): Hypotrichosis simplex (ORPHA:55654, very frequent)
- SOX11: Coffin-Siris syndrome (ORPHA:1465, frequent); intellectual developmental disorder with microcephaly and with or without ocular malformations or hypogonadotropic hypogonadism (OMIM:615866, 1/2)
- SOX18: Hypotrichosis-lymphedema-telangiectasia-renal defect syndrome (ORPHA:69735, very frequent); hypotrichosis-lymphedema-telangiectasia syndrome (OMIM:607823, 4/4); hypotrichosis-lymphedema-telangiectasia-renal defect syndrome (OMIM:137940, 4/4)
- SOX4: Coffin-Siris syndrome (ORPHA:1465, frequent)
- SPINK5: Netherton syndrome (OMIM:256500, 12/12); Netherton syndrome (ORPHA:634, very frequent)
- TARS1: Trichothiodystrophy (ORPHA:33364, occasional)
- TERC: Hoyeraal-Hreidarsson syndrome (ORPHA:3322, frequent)
- TERT: Hoyeraal-Hreidarsson syndrome (ORPHA:3322, frequent)
- TINF2: Hoyeraal-Hreidarsson syndrome (ORPHA:3322, frequent)
- TP53: Cushing disease (ORPHA:96253, occasional)
- TP63: ectrodactyly, ectodermal dysplasia, and cleft lip-palate syndrome 3 (OMIM:604292); ADULT syndrome (OMIM:103285); ADULT syndrome (ORPHA:978, frequent)
- TRAIP: Seckel syndrome (ORPHA:808, frequent)
- TRPS1: Trichorhinophalangeal syndrome type 2 (ORPHA:502, very frequent); trichorhinophalangeal syndrome type I (OMIM:190350, 3/3)
- TSPEAR: ectodermal dysplasia 14, hair/tooth type with or without hypohidrosis (OMIM:618180, 5/5)
- UBA2: ACCES syndrome (OMIM:619959, 1/1)
- UBR1: Johanson-Blizzard syndrome (OMIM:243800)
- USP48: Cushing disease (ORPHA:96253, occasional)
- USP8: Cushing disease (ORPHA:96253, occasional)
- VAC14: Yunis-Varon syndrome (ORPHA:3472, frequent)
- WLS: Zaki syndrome (OMIM:619648, 8/8)
- WNT10A: odonto-onycho-dermal dysplasia (OMIM:257980, 9/13); tooth agenesis, selective, 4 (OMIM:150400, 7/12)
- WRN: Werner syndrome (ORPHA:902, very frequent)
- ZBTB20: Primrose syndrome (OMIM:259050)

Genes in whose patients this phenotype was looked for and not seen (2):
- MAU2 (MAU2 sister chromatid cohesion factor): Cornelia de Lange syndrome 7 (OMIM:621570, 0/16)
- RECQL4 : rapadilino syndrome (OMIM:266280, 0/14)

Further genes annotated to more specific terms (2):
- APC2 (APC regulator of Wnt signaling pathway 2)
- NSD1 (nuclear receptor binding SET domain protein 1)
